# BIOCARTA_ERBB4_PATHWAY

Organism: Homo sapiens
Source: MSigDB C2, Enrichment Map gene sets

Genes (7):
- PRKCA (protein kinase C alpha)
- NRG2 (neuregulin 2)
- PRKCB (protein kinase C beta)
- ERBB4 (erb-b2 receptor tyrosine kinase 4)
- PSEN1 (presenilin 1)
- ADAM17 (ADAM metallopeptidase domain 17)
- NRG3 (neuregulin 3)
